Disease: steatotic liver disease
Species: Rattus norvegicus
Database: Rat Genome Database disease ontology annotations
Description: A lipid storage disease characterized by the accumulation of large vacuoles of triglyceride fat in at least 5% of hepatocytes.
Identifier: DOID:9452
Synonyms: fatty change of liver; fatty liver; fatty liver disease; hepatic lipidosis; hepatic steatosis; hepatosteatosis
Parent terms: is a liver disease; is a lipid storage disease
Child terms with annotated genes: metabolic dysfunction and alcohol associated liver disease (57); metabolic dysfunction-associated steatotic liver disease (252); Reye syndrome (2); Congenital Visceral Steatosis (1)
Evidence codes: IAGP association of genotype and phenotype; IDA direct assay; IEP expression pattern; IMP mutant phenotype; ISO sequence orthology; ISS sequence or structural similarity

Genes annotated directly (216):
- Abca1: IEP PMID:15995177; ISO from ClinVar PMID:10431237 | treatment, ISO PMID:26362727; ISO PMID:30130150
- Abcc2: IEP PMID:16139386
- Abcc3: IEP PMID:17640958
- Acaca: IDA PMID:16485039
- Acacb: IDA PMID:16485039
- Acat1 (acetyl-CoA acetyltransferase 1): treatment, ISO PMID:27813192
- Acox1 (acyl-CoA oxidase 1): treatment, IEP PMID:30298849
- Adipoq: IEP PMID:17006986; ISO PMID:16115302; ISO PMID:20714777
- Adipor2: treatment, IEP PMID:19076162; IEP PMID:30225267
- Adrb2: ISO PMID:11718682
- Akp3: ISO PMID:17332477
- Akt1: ISO from CTD PMID:32045588 | treatment, IEP PMID:25160038
- Aldob: ISO from ClinVar PMID:15880727
- Alms1: ISO from ClinVar PMID:17594715
- Alpl: ISO PMID:16197789
- Angptl4: ISO PMID:15837923; ISO from CTD PMID:28842503
- Apoa1: treatment, IEP PMID:30231880
- Apob: IEP PMID:17203948; ISO from CTD PMID:12048068; ISO from ClinVar PMID:22923420
- Apoe: IMP PMID:29459263; ISO from ClinVar PMID:25741868; ISO from CTD PMID:32853627
- Asxl2: ISO from ClinVar PMID:27693232
- Atf4: ISO from CTD PMID:27664470
- Atf6: treatment, ISO PMID:27813192
- Atp5if1: ISO from CTD PMID:25226513
- Atp7b: ISO from ClinVar PMID:10051024; ISO from CTD PMID:17303181
- Bbs4: ISO from ClinVar PMID:28492532
- Birc3: ISO from CTD PMID:21664615
- Cat: IEP PMID:21452373; ISO from CTD PMID:10860543
- Ccl2: ISO PMID:22983634; ISO from CTD PMID:29684222
- Ccl5: ISO PMID:28011329
- Cd163: ISO PMID:26339412
- Cd36: ISO PMID:19788606
- Cebpb: ISO from CTD PMID:24469900
- Cel: ISO from ClinVar PMID:25741868
- Cep290 (centrosomal protein 290): ISO from ClinVar PMID:25741868
- Cndp2: ISO from CTD PMID:25226513
- Col3a1: ISO from CTD PMID:15787813
- Cpe: ISO PMID:24716593
- Cps1: IEP PMID:20347174
- Creb1: ISO PMID:14614508
- Ctsb: IEP PMID:18452148
- Cxcl10: ISO PMID:25048951
- Cycs: ISO from CTD PMID:10860543
- Cyp19a1: ISO from CTD PMID:11929713
- Cyp1b1: ISO from CTD PMID:27036855
- Cyp27b1: ISO PMID:31175967
- Cyp2e1: IEP PMID:19404342; ISO PMID:14606109; ISO from CTD PMID:18952117
- Cyp7b1: ISO from CTD PMID:23391614
- Ddit3: ISO from CTD PMID:27664470
- Dgat2: treatment, IMP PMID:17526931
- Dhrs7: ISO from CTD PMID:25226513
- Dscam: ISO from ClinVar PMID:28191889
- Dysf: ISO from ClinVar PMID:14678801
- Eif2ak3: treatment, ISO PMID:27813192
- Epas1: ISO PMID:14608355
- Ern1: treatment, ISO PMID:27813192
- Etfdh: ISO from ClinVar PMID:19758981
- F2: ISO from CTD PMID:20008134
- F2r: ISO from CTD PMID:20008134
- Fabp1: ISO PMID:17058218
- Fgf21: ISO from CTD PMID:24184811 | severity, ISO PMID:32195457
- Fgfr1: severity, ISO PMID:32195457
- Fis1: IEP PMID:24663492
- Foxa1: ISO from CTD PMID:24469900
- Foxa2: ISO from ClinVar PMID:25741868
- G6pc1: IEP PMID:29534506
- Gck: IDA PMID:22925001; ISO PMID:22925001
- Ggt1: disease progression, ISO PMID:19670414
- Glis3: ISO from ClinVar PMID:28492532
- Glp1r: ameliorates, IMP PMID:35618993
- Glp1r<em3Mcwi>: ameliorates, IMP PMID:35618993
- Gnb1: ISO from ClinVar PMID:28087732
- Gpd1l (glycerol-3-phosphate dehydrogenase 1 like): ISO from CTD PMID:25226513
- Gpt: ISO from CTD PMID:19481104; ISO PMID:30185098
- Gpt2: ISO PMID:15122758
- Gpx1: ISO from CTD PMID:10860543 | treatment, IEP PMID:30298849
- Gpx4 (glutathione peroxidase 4): ISO from CTD PMID:26042203
- Hadha: ISO PMID:7846063
- Hadhb: ISO from CTD PMID:17116638
- Has3: ISO from CTD PMID:27042213
- Hfe: ISO PMID:11473047
- Hhex: ISO from CTD PMID:24469900
- Hm13: ISO PMID:27142248
- Hnf1a: ISO from ClinVar PMID:25741868
- Hspa5: IEP PMID:23647685 | treatment, ISO PMID:27813192
- Htr2a: ISO PMID:33081272
- Htr2b (5-hydroxytryptamine receptor 2B): ISO PMID:33081272
- Ift172: ISO from ClinVar PMID:25741868
- Il10: IEP PMID:18267346
- Il13ra2: IMP PMID:18802068
- Il18: IDA PMID:19084941
- Il1b: IEP PMID:17436085; ISO PMID:24716593
- Il6: IAGP PMID:19076162; ISO PMID:19205029
- Ins2: ISO PMID:18713300; ISO from CTD PMID:9048448
- Insig1: IEP PMID:15096598 | severity, ISO PMID:15096598
- Insig2: severity, ISO PMID:15096598
- Insr: IEP PMID:22546076 | treatment, IEP PMID:25160038; IMP PMID:30642871
- Jak2: ISO PMID:22275361
- Kcnj11: ISO from ClinVar PMID:15562009
- Keap1 (Kelch-like ECH-associated protein 1): ISO PMID:22367278
- Ldlr: IMP PMID:29459263; ISO from CTD PMID:25554529; ISS from MouseDO
- Ldlr<em1Dlli>: IMP PMID:29459263
- Lep: ISO from CTD PMID:12661780; ISS from MouseDO | severity, IEP PMID:28281237
- Lepr: ISO from CTD PMID:25367288
- Lig4 (DNA ligase 4): ISO from ClinVar PMID:11779494
- Lipc: ISO from ClinVar PMID:12777476
- Lmna: ISO from ClinVar PMID:17377071
- Map3k8: ameliorates, ISO PMID:26560698
- Mapk8: ISO PMID:21540183
- Mat1a (methionine adenosyltransferase 1A): ISO from CTD PMID:12060674
- Mc4r: ISO from ClinVar PMID:14633862; ISS from MouseDO
- Met: ISO from CTD PMID:32045588
- Mettl3: ISO from CTD PMID:37236586
- Mfn2: IEP PMID:24663492
- Mir10b: ISO from CTD PMID:22363424
- Mir125a: ISO PMID:31988048
- Mir134: ISO from CTD PMID:22363424
- Mir139: ISO from CTD PMID:22363424
- Mir148b: ISO from CTD PMID:22363424
- Mir150: ISO from CTD PMID:22363424
- Mir154: ISO from CTD PMID:22363424
- Mir17 (microRNA 17): ISO from CTD PMID:22363424
- Mir183: ISO from CTD PMID:22363424
- Mir21: ISO from CTD PMID:33733575
- Mir219a1: ISO from CTD PMID:22363424
- Mir22: ISO PMID:32195457 | severity, ISO PMID:32195457
- Mir224: IEP PMID:25386083
- Mir320a: ISO from CTD PMID:30125006
- Mir34a: ISO from CTD PMID:23834033
- Mir410: ISO from CTD PMID:22363424
- Mir449c (microRNA 449c): ISO from CTD PMID:22363424
- Mir503: ISO from CTD PMID:22363424
- Mir542: ISO from CTD PMID:22363424
- Mks1: ISO from ClinVar PMID:28492532
- Mpv17: ISO from ClinVar PMID:23714749
- Msh6: ISO from ClinVar PMID:23047549
- Mthfr: ISO PMID:15834927
- Mttp: ISO from ClinVar; ISO PMID:16697730; ISO from CTD PMID:17303181
- Myc: ISO from CTD PMID:24210820
- Myo18b: ISO from ClinVar PMID:25741868
- Neil1: ISO from CTD PMID:16446448
- Nfe2l2: ISO PMID:22367278; ISO from CTD PMID:28555106
- Nfkb1: IDA PMID:21643627
- Nlrp3: severity, ISO PMID:32282939
- Nox4: treatment, IEP PMID:30298849
- Nqo1 (NAD(P)H quinone dehydrogenase 1): IEP PMID:17721935
- Nr0b2: ISO from CTD PMID:27664470
- Nr1d1: ISO from CTD PMID:27664470
- Nr1h3: ISO from CTD PMID:23651738
- Nr1h4: ISO from CTD PMID:29142166 | severity, ISO PMID:23104131 | treatment, ISO PMID:12971955
- Nr1i2: ISO from CTD PMID:25182422
- Nr3c2: treatment, IEP PMID:30298849
- Nrep: ISO from CTD PMID:25226513
- Nus1: ISO from CTD PMID:33812996
- Opa1: IEP PMID:24663492; ISO from ClinVar PMID:12036970
- Otc: IEP PMID:18823438
- P3h2: ISO from ClinVar PMID:24172257
- Pcyt1a: ISO from ClinVar PMID:25741868
- Pex5: ISO PMID:21756965
- Phip: ISO from ClinVar PMID:28492532
- Plin2: ISO from CTD PMID:16439473; ISO PMID:17484887
- Pnpla3: ISO PMID:21319195; ISO from ClinVar PMID:21381068; ISO PMID:25284145; 2 more | severity, ISO PMID:23564580
- Pogz: ISO from ClinVar PMID:25741868
- Polg: ISO from ClinVar PMID:11431686
- Pomc: ISO from ClinVar; ISO from CTD PMID:167377
- Pon1: ISO from CTD PMID:26945512
- Ppara: IEP PMID:16393287; ISO from CTD PMID:19124612; ISO PMID:21929649
- Ppard: ISO from CTD PMID:23851158
- Pparg: IEP PMID:15112352; ISO from ClinVar PMID:21479595 | treatment, IEP PMID:30298849
- Ppargc1a: IEP PMID:22521344; ISO PMID:23174781 | treatment, IDA PMID:23274094
- Prkaa1: ISO PMID:19162361
- Prkcd: ISO PMID:17596878
- Prmt7: ISO from ClinVar PMID:25741868
- Psma5: ISO from CTD PMID:25226513
- Pten (phosphatase and tensin homolog): IEP PMID:18166358; ISO PMID:15199412; ISO from CTD PMID:27022031; 1 more
- Ptf1a: ISO from ClinVar PMID:28492532
- Ptgs2: IMP PMID:21643627
- Ptma: ISO from CTD PMID:15885234
- Pycard: severity, ISO PMID:32282939
- Rela: IDA PMID:21643627
- Ripk3: ISO from CTD PMID:26769846
- Rlim: ISO from ClinVar PMID:25741868
- Scd (stearoyl-CoA desaturase): ISO from CTD PMID:21661758
- Sec63: ISO from ClinVar PMID:25741868
- Serpina6: ISO from CTD PMID:25226513
- Serpine1: ISO from CTD PMID:18641190
- Shc1: ISO PMID:17596878
- Sirt1: ISO from CTD PMID:21321189; ISO PMID:21540183; ISS from MouseDO
- Sirt6: ISO from CTD PMID:28536482
- Sirt7: ISO from CTD PMID:24210820
- Slc12a2 (solute carrier family 12 member 2): ISO from ClinVar PMID:25741868
- Slc13a5: ISO from CTD PMID:26303333
- Slc22a8: ISO from CTD PMID:25226513
- Slc27a4 (solute carrier family 27 member 4): IEP PMID:16248953
- Slc2a2: ISO from CTD PMID:12048068
- Slco1a4: IEP PMID:16139386
- Socs1: ISO PMID:15240880
- Socs3: ISO PMID:15240880
- Sod1: ISO from CTD PMID:27349771
- Sod2: ISO from CTD PMID:10860543
- Srebf1: ISO from CTD PMID:24469900 | treatment, ISO PMID:27813192
- Stat4: ISO PMID:16799967
- Sts: ISO from CTD PMID:24497646
- Suox: IEP PMID:15144217
- Tf: ISO from CTD PMID:20008134
- Tlr2 (toll-like receptor 2): treatment, ISO PMID:31509430
- Tlr4: ISO from CTD PMID:18641190 | treatment, ISO PMID:31509430
- Tmprss15: ISO from ClinVar PMID:11719902
- Tnf: ISO from CTD PMID:23348005
- Trmu (tRNA mitochondrial 2-thiouridylase): ISO from ClinVar PMID:19732863
- Txn1: IEP PMID:18578693
- Ucp2: IEP PMID:21114362; ISO from CTD PMID:10860543
- Umod: ISO from ClinVar PMID:25741868
- Vdr: ISO PMID:30905785
- Wfs1: ISO from ClinVar PMID:23595122
- Wrn (WRN RecQ like helicase): ISO from ClinVar PMID:16673358
- Xbp1: ISO from CTD PMID:24097666

Genes annotated directly: ISO from ClinVar (8):
- Eif2s3 (eukaryotic translation initiation factor 2 subunit gamma)
- Gnas (GNAS complex locus)
- Gpd1 (glycerol-3-phosphate dehydrogenase 1)
- Gpihbp1 (glycosylphosphatidylinositol anchored high density lipoprotein binding protein 1)
- Hsd17b13 (hydroxysteroid (17-beta) dehydrogenase 13)
- Kmt2b (lysine methyltransferase 2B)
- Lpl (lipoprotein lipase)
- Sim1 (SIM bHLH transcription factor 1)

Genes annotated directly: ISS from MouseDO (5):
Lgals3 Plau Ikbkg Adk Lrp6

Shown not to apply (1):
- Hfe : no association, ISO PMID:12105842

Further genes annotated to more specific terms (186):
Cobll1, Cyp27a1, Fasn, Adh4, Nts, Cyp1a2, Tnfaip3, Gstp1, Esr1, Il3, Ifng, Mir223, Abcb4, Smad4, Prkn, Sidt2, Klb, Ezh2, Sirt4, Pdk4, Lif, Il13, Pla2g7, Atp5f1b, Crp,
C3, Tgfb1, Tjp1, Mir221, Lbp, Vwf, Pink1, Pon2, Srebf2, Vldlr, Slc22a5, Aldh1b1, Mlycd, Mir222, Irs1, Sirt3, Dnmt1, Txnip, Apoh, Nwd1, Alb, Flna, Foxo1, Ar, Atg12,
Aldh2, Actb, Aldh1a1, Serpinf1, Acadvl, Timp1, Irf5, Nos2, Ide, Hamp, Igf1, Adamts13, Prkaca, Gpam, Cxcl1, Gsr, Phyh, Pklr, Acadm, Mmp1, Cyp7a1, Fto, Nampt, Pemt, Ifi30,
Nr5a2, Myd88, Gnmt, Aco1, Acer3, Gsta1, Mlxipl, Il4, Cpt1a, Ppdpf, Acta2, Pdgfrb, Rarres2, C1qc, Chit1, B3gat1, Bnip3l, Ubd, Ccr2, Ahcy, Sirt2, Ccr5, Mir200b, Col1a1, Stat3,
Cd68, Prkca, Nlrc5, Abcb1a, Trib3, Scarb1, Ace, Adrb3, Ren, Serpina1, Aldh4a1, Il1rn, Mmp9, Ca3, Mmp13, Cd14, Krt18, Csf2, Ahr, Ngf, Arrb2, Idh2, Prdx3, Mir155, Prf1,
Il1a, Cldn1, Irs2, Gstm1, Igfbp7, Abcb1b, Igf1r, Mir122, Folr2, Ppargc1b, Amfr, Rag2, Lama1, Tm6sf2, Kif12, Icam1, Trib1, Tff3, Abcg8, Tlr9, Atp5f1a, Fkbp5, Atg5, Pck1, Atg7,
Eif2ak1, Ocln, Prkce, Mir20a, Stc2, Gstk1, Cyp17a1, Klf5, Becn1, Ulk1, Gstt1, Alox15, Fas, Rcan2, Mrtfa, G6pd, Retn, Gpbar1, Adra2a, Serpinb2, Abcg5, Tfrc, Hmgcr, Slc22a4, Tg,
Aldh1l2, Rdx, Hp, Pgrmc1, Ech1, Bhmt, Tead1, Tnfrsf1b, Mcl1, Samm50, Azgp1
